Organism: Canis lupus familiaris
Source: Gene Ontology annotations
Aspect: biological process
Evidence codes: IEA electronic annotation

Genes annotated directly: involved in, IEA (4):
- CHRD (chordin)
- COBL (cordon-bleu WH2 repeat protein)
- FZD5 (frizzled class receptor 5)
- WNT1 (Wnt family member 1)

Further genes annotated to more specific terms (13):
MESP1, MESP2, NEUROG1, PLD6, SMAD6, TASOR, TDRD1, TDRD5, TDRD6, TDRD7, TDRKH, TIFAB, WNT5A

GO term: embryonic axis specification
The establishment, maintenance and elaboration of a pattern along a line or a point in an embryo.
Identifier: GO:0000578
Parent terms: is a axis specification; is a embryonic pattern specification
Child terms with annotated genes: zygotic specification of dorsal/ventral axis (1); anterior/posterior axis specification, embryo (11); somite rostral/caudal axis specification (2)
